regulation of MAPK cascade (GO:0043408)
Danio rerio, FishEnrichr library GO Biological Process GeneRIF Predicted zscore

Set type: genes predicted for the term from their co-expression with genes already linked to it

Genes (82):
myo18ab, hmcn2, col18a1a, col1a1b, vclb, myh9a, pak2a, rock2a, pard6gb, pdlim5a, sulf1, kdm6ba, csrp1a, dag1, net1, egfra, rab6a, mef2ca, frem1a, tgfb1a, macf1a, tie1, plod1a, and1, prdm5,
draxina, col4a5, col12a1a, hspg2, vgll4b, adgra2, lrp5, ldb2a, il6st, pxna, axin2, mul2, cemip2, frem2a, abrab, kdr, tp63, septin9a, cfl1l, col1a1a, quob, tbx16l, eng, spry4, robo4,
itgb1a, fras1, greb1, socs3a, srgap2, vwa2, itpr3, jupa, mos, sp9, mecp2, tfap2c, frem1b, yap1, cdh5, myo1cb, cav1, zbtb16a, frem3, myog, fbn3, plod3, twsg1a, creb3l2, notch1b,
jam3b, gli2a, rnpc3, col12a1b, col4a6, notch3, crabp2a
